PMC6547541-13059 2019 1713 MOESM2 ESM.xlsx-PageRank DN-Unnamed 74
Homo sapiens, Enrichr library Rummagene signatures

Study: PMC6547541
Set type: gene sets mined from supplementary tables of open-access papers
Resource: https://rummagene.com/

Labelled down (39):
ZMIZ2 RHOG PTK2B TARBP2 LBH WWC1 IRF7 SMAD6 ZFHX3 SFPQ SIX3 MORF4L1 SORBS3 TAF11 PROX1 STAT1 ZSCAN21 STRAP POU6F2 SAV1 TET2 PLA2G1B SMARCA2 TRIM11 RNF41
ONECUT1 SALL2 PSMB10 TP53INP1 KDM6A TCF3 SRSF9 TNFRSF1B SMO SMARCD1 RB1CC1 REL SMAD1 OTX1
